Organism: Homo sapiens
Source: Harmonizome dataset Pathway Commons Protein-Protein Interactions
Set type: interacting protein
Association: protein-protein associations from low-throughput or high-throughput protein-protein interaction data
Measurement: association by data aggregation

Genes (2035):
CC2D1A GOLGB1 TDP1 ASF1B RPS4Y1 DIS3 SNAP23 TRIM56 NECAP2 SART1 COPB2 HNRNPM PPIL1 ANXA6 P3H1 CLEC4M RPA2 VPS45 APP GDI2 CRYBG1 SERBP1 RAB7A RNASE3 ZC3H4
PSMA2 EIF4B AHNAK VCAM1 KIDINS220 POLR3B EEF1B2 ECPAS SNRNP200 SUPT5H RPS11 SMC3 HIKESHI CHLSN PSMC4 FAM91A1 ATIC FARSB DDX23 SEC23A EXOSC7 CTPS1 RPL36AL CCDC59 PNPLA6
ELAVL1 UBE2L3 HSPE1 POLR2H DAP3 WBP2 SDAD1 H4C6 CHD3 RECQL CCT5 STX4 ACTBL2 WDR45B KRT75 ZNF638 PPT1 MDH2 RARS2 EIF1B WDR48 POFUT2 FLG2 EIF2B2 ZFR
RPS23 MICU2 SRRT FER EIF3G LASP1 POLDIP3 SSB CCNT1 H3C2 EIF4E PSMD12 CTSA NOP56 SEC31B NFKB2 PRDX1 PES1 SRSF10 FNIP1 RAC3 MARK1 VPS26A RPL26L1 ANP32B
NUDT1 ARHGEF1 KYNU ANKFY1 HNRNPH1 MRPL48 RPS4X GYS1 LYPLA2 ANK2 PTBP1 LRPPRC CUL5 RPS19BP1 HSPA6 NDUFB4 PABPN1 EEF1A1P5 PEBP1 QPCT ZC2HC1A DAGLB TF EXOSC8 KPNB1
GOT1 GDF15 H2BC21 NARS2 OTUB1 POFUT1 TNK1 ALDH3A2 EIF2A KRT18 DAB2 ZMPSTE24 PUS1 ZC3H11A EMD WIZ HNRNPR SLC25A1 RPS6 MCM3 HP1BP3 SMARCA5 ANKHD1 RPS3A TGM2
TARS1 EPB41L1 RPL13 EIF3L VDAC2 KRT19 EEF1A1 CHCHD1 DDR1 EIF3A NUDC GLB1 CDK4 NUP210 TMED9 DIMT1 NEK9 PTK2B DGAT2L7P SERPINB2 ZW10 PARN CAP1 PLOD3 NONO
GRWD1 HADHA SPCS1 BMS1 DCD SMC1A SYMPK UBE2N HSPH1 ERH AP3B1 AGL H2BC17 KRT15 PIGK SEC16A H2BC12L RPL37A COL8A1 H2BC15 POF1B MRPS9 PSMB2 XRCC6 RASAL3
PURA NMT1 POLR2C PIP4K2A RPLP2 APOBEC3C PIK3R2 MCM6 MTFMT PRKAB1 LSM7 DTYMK TOP1 TARDBP CCDC124 SRI NUMA1 ABL1 PIP TPI1 SND1 EIF3K PSMA7 TCEANC2 MYL4
IER3IP1 NDUFA2 MCCC2 CUL1 FOXK2 EIF4A3 TNPO1 CRCP H1-5 RRP1 TRA2B NTN1 PRPF4 DDX47 PNP GYG1 VCP EPS15 AQR AKAP1 CS STK4 INPP5D SRP9 RAD50
SNRPG SEC11A DDX55 NUAK1 INPP4B PPP2CA UBL5 DDX54 GPC4 VAMP8 RPL5 PRXL2A CYP2C8 VIM FIP1L1 BRIX1 ARCN1 H1-0 RBM3 ANXA7 SF3B4 GPRC5A FOLH1 H1-1 GPC6
COL17A1 HSPA8 NUP205 ANXA4 MCM5 RAE1 PABPC4 DYNLL1 CNBP HSDL2 ASF1A SMAP2 PTRH1 SMURF2 PGK1 CORO1C XAB2 PTCD1 IRS4 SLTM POLR3A PAFAH1B3 MRPL13 CENPV MTHFD1
LSG1 FSCN1 THRAP3 DES TOE1 RUVBL1 TNPO2 ESS2 DHX15 TMCO1 IRAK2 GNAI3 NAA15 HSPA7 HRNR EIF6 RAB35 WDR11 SQSTM1 HUWE1 ATP6V1B2 DOK7 LRBA RBMX PIK3R1
DNAH1 UBAP2L CBS NISCH TRMT61A STOM EIF2AK2 KRT10 MTDH RPS6KA1 ESYT2 LDHA UTP23 PRKCB EXOSC10 POLR3F CAND1 FLOT2 RPL7L1 PTCD3 COASY FAM120A STXBP3 TSR2 SEC11C
CNOT1 S100A10 TEFM NELFA RPUSD3 ERLIN2 ERI1 EIF5 THOC6 POP4 PSMD2 DDX24 PAICS DDX21 SRPK1 STIP1 POLD2 METTL16 RPF2 FDFT1 CANX DDX56 PLCB3 HNRNPDL A1CF
LLPH UTP3 POLD1 DDX39B CALCOCO2 TRIM33 NOP2 TFRC MDM2 MSANTD4 RPS6KA6 POTEH NEFH LDHB APOB NME4 VARS2 TSLIG2 TPM3 YAE1 RCBTB1 AP3D1 PYM1 ATXN2L CSE1L
SRSF9 PKM CLASP1 GTF2B PARP1 ATG4B DPF2 MRPL16 SNRPE POLR1D SNRNP27 CLU AP2M1 MICU1 ABCD3 RBMXL2 RAVER1 RPL35 GNB1L STK10 RBM19 HNRNPAB RPL4 PAFAH1B2 PPP1CB
HMGA2 HIP1 FYTTD1 XPO5 DNAJC10 PDIA3 GLRX3 CCDC88C VAPA MARK4 GNL3L SF1 TERF2 LMNB1 MSH6 P4HB DHCR24 HSPG2 NIPSNAP1 THYN1 S100A8 S100A7 RPS4Y2 PLK1 NSDHL
HNRNPUL1 RPL27 TUBA1B MRPL22 H2BC9 PECR EIF4G3 CCDC86 ACLY RPS29 KRT33B GTF3C1 DHX38 OGDH CNP SYK CDK3 SLC2A1 COL1A1 RPL21 TRMT112 KCNH2 RPS18 NDUFS3 CAMSAP3
CCT8 RBM27 UBE2NL FASN ARPC4 DLST HNRNPA2B1 CTNND1 DARS2 MRPL18 ZC3HAV1 ACTR3 KRT31 H2AC7 RPP38 NOB1 PARP2 LUC7L3 AFDN LGALS7B U2AF1 POTEF VPS28 VPS35 STRAP
RBBP4 IMP3 RTCB RBM15 DHRS2 ACAD9 AAMP ATP5PD TIMM50 KARS1 RBM39 PGD PPP2R2B COPB1 MGMT ARG1 S100A9 RPL10A TRMT2A PTRH2 EXOSC3 PRKCZ ALDH1B1 PSMB4 YES1
ACTN4 COPG1 ESRP2 MLEC AUH SIN3A DHX9 ALDOA POLRMT EXOSC2 CSDE1 PHF3 ADD3 SYCP2 PRMT1 ACAA1 MEX3C KRT9 G6PD HK2 HNF4A BTF3 C19orf53 ATP2A2 DHX8
NOC3L YTHDF2 YBEY INTS3 RBM12 RFC3 PNN TECR GNL3 CBX3 RPS27 CMYA5 DDX18 ITGAV PRPF8 GSN CACYBP TJP1 CRYZ OLA1 THAP11 GTF2E2 RBM4B IMMT PATL1
RPUSD2 NUCKS1 YWHAH DDX46 SRSF3 RBM10 FMR1 KANK2 NIP7 SSBP1 MRPL15 MTPN SIK3 ATF2 C18orf32 WDFY3 EIF1AX SSR4 TBL2 NELFCD SPI1 CALD1 AGFG1 C8orf33 PUS7
FKBP4 FIS1 PRKAB2 ANP32A HNRNPUL2 MARCKS TUBA1A NKRF FLNC BCLAF1 PRKDC MRPS25 SNRPA1 PCMT1 NOC4L RAB8B MET DNAJC13 PSMC3 KRT80 AIMP2 RNPC3 CLTCL1 IPO4 LYZ
CHTF18 RAB10 RAD21 NUP214 SLK NUDT16 G3BP2 MSH2 HSCB RRS1 SPTBN1 RACK1 ACOT8 MYCBP2 LGMN IDS PAIP1 TBKBP1 CLIC2 QARS COMT CPS1 IDH2 PYGL IK
PELP1 UBA5 DNMT1 NIPSNAP2 GRSF1 NUSAP1 APTX ILF3 HSPA1L STON2 ALKBH5 COX5B PKP3 DLAT MRPS12 RPL19 GTPBP10 RPS16 CAMK2G RPL32 DDB2 SDHA SEC22B HSD17B4 SCRIB
VSIG8 MYO18A CEP55 SRSF11 MAGT1 RPS15 RPSA IRAG1 DNAJA1 TTC9C RXRB GIPC1 PI4KA PUF60 AK2 TIMM44 KRT5 GANAB ARMC10 COA5 HADHB PGM2 THBS1 RPS14 RPL7
H2BC1 U2SURP NSUN2 GTSE1 ST13 GLUD1 AGRN H2BC18 ARL8B CTSH ALDH2 PSMD11 KIFC1 FLCN SF3B3 REPIN1 TGM1 TIAL1 MRPL11 FHOD1 TM9SF1 SAR1A TOR1B ANXA1 FUS
MVP GEMIN2 KRT14 DNAJA2 TRMT6 RPS21 MCM2 CPSF1 LLGL2 RAB1A DECR1 IPO5 PSMB5 RTCA DCPH1 PDIA6 GEMIN4 CDC23 UBE2M EIF2S3 ARID3A DSC1 MACROD1 MAPK14 AP2A1
PKN1 CBR3 SIRT7 GAPDH GTF2E1 PSMB6 SMARCAL1 RPS24 GEMIN5 RAB23 ACOT9 EPPK1 PMVK GAK H2AX TCF25 MRPS14 KCNAB2 HSP90AB1 CWF19L2 PCID2 MIF PICALM PGAM2 NOP14
SNRPD3 ADAR MRPS6 RPS15A SMU1 HNRNPA1 NUP188 KRT8 YBX3 DYNC1H1 FBXO22 EBNA1BP2 RBM34 VCL SEPTIN9 RPS19 ANKRD30B UBR4 NME2 ATP5F1D NUP155 RBM14 SSRP1 TP53BP1 MRPS28
ETFA PRKAA1 AURKB PSMC5 PIK3CB SRP14 KYAT3 CWF19L1 UBC KLB KHDRBS1 PDHB GNL2 FTSJ3 YTHDF1 DCC TUBB1 SRSF4 CELF2 MRPS34 KPNA2 USP9X ATP6V1G2 MPHOSPH10 DDX3X
RPL18A S100A11 JUP PFKL H3-4 H2BC13 SMURF1 LARS1 RSU1 RPS25 TUFM GOLGA7 NOP9 SF3B2 EHHADH PRDX2 LYAR GABARAP NUFIP2 HAT1 RPLP0 PIM1 PRPF39 EDC4 ZC3HAV1L
KRT24 ARHGEF2 KRT35 HARS2 LIN28B IGKV1-5 CARM1 WDR41 GABARAPL2 RMDN1 EIF3B UGDH HSPA9 DDB1 MRPL9 EEA1 DDRGK1 TSLIG3A MRPS35 HSP90AA1 SLIRP HPSE SRPRA NOP58 DHX29
DSG1 SKA3 RPL34 IARS1 HNRNPL AARS1 DDX50 ARHGAP1 ZC3H15 BCAP31 RANGAP1 PDIA4 GARS1 HMGB3 PPP2R1A RPL10L PRPF3 NUDT16L1 PPL POLB HNRNPH2 WDR5 SPCS2 VDAC1 ADD1
TJP2 PRC1 ACTL6A AZGP1 GTF3C4 PUS7L UHRF1 TXNDC12 TMEM160 ATP5F1B PEF1 PFDN2 SLC16A1 AGO1 TNK2 LGALS3BP PFN1 LSM1 TOR1A RPL30 FBXO25 TBK1 TFPI SHMT2 NAXE
SMARCC2 NELFB SRP19 LSM6 ALDH18A1 PRKAA2 WDR1 HACD3 DYNC1LI2 PRPS2 RAB39A PINX1 CCT3 ZRANB2 ILK PLOD1 CSTF3 CLNS1A G3BP1 NDUFA10 CMBL POLR2D H3-3A PPP1CC SCAP
DNAJB1 POU2F1 H2AC6 TUBB ARL1 PTTG1 DOK1 DNM1L EEF1D EIF4E3 PRDX6 SMARCB1 RAN ACTR2 EXOSC9 SLC25A3 ABT1 LMNA EGFR TSN RBM26 TSLIG3B HMGA1 MRPS17 WDR6
NIF3L1 ANAPC10 AURKA HNRNPF KIF2A HDHD5 KRT73 TFG CDH1 SACK1F KBTBD3 PUM3 TUT4 GSTP1 PWP1 MRPS11 RNASEH1 DSG4 SUMF2 PCK2 MZT2B CALR C1orf35 CSTF1 PPIG
GPKOW RRBP1 EEF1G METTL17 PSMC2 FAAH HLA-B DYNC1I2 RAB33B LAD1 CAPZB SYNE1 SPATS2L RUVBL2 BMP2K SIPA1 FKBP1A CHAF1A SAMHD1 PPA1 TMX1 H2AZ2 SERPINB4 CPSF2 PRKAG2
PRP4K COPA ACSM3 ME2 HNRNPK CMSS1 KRT71 NOM1 YWHAB LARP1 GVINP1 SRSF5 SUPV3L1 RPL18 AIFM1 LRRC47 SNRPC RPL23 CDK5 EIF3I UPF2 XPA APRT EIF5A ARPC3
POLR2E HOXC9 H2BC11 PNO1 EXOSC1 PDCD7 LIG3 EIF5B TUBB8 SIK2 POLD3 PTK2 HDLBP SOX9 IGHM DRG1 AP2S1 PKP1 TNRC6B TFAM ULK3 TUBB4B RBMS1 CHERP PPP3CB
PHGDH CDC73 ATP12A XRCC5 LONP1 HEBP1 GTF3C2 ZNFX1 NAP1L4 CAT ATG3 KCTD12 ERO1A RPL14 TMT1A UBL4A ESD RPS12 CALML5 HEATR1 RPS2 DVL3 MRPL43 H1-10 GSK3A
ARID3B CDK2 SLX9 GPATCH4 PDPK1 CTSG KTN1 P4HA2 PDLIM5 EEF1A2 NDUFV2 NEDD4 AMPD1 RELB HNRNPC ACTA2 EPB41 NSRP1 RPL6 RDX SEC31A MOGS ABCF1 BZW2 ATAD3A
CD4 EZR EMG1 DUS3L MKI67 MRPS16 ERP29 PSIP1 UTP14A H1-3 KRT16 PRKCA RPL38 ATP5PB SYNCRIP SNX3 HSD17B8 EIF3D HKDC1 FTO TUBA3C DRAP1 PACS1 MAP1B DLD
EIF4H TIA1 THOC2 H2BC5 SDHB YWHAE CGGBP1 CNOT12 RPL31 KRT1 RPA3 NACA ALB QKI PCBD1 VTN SF3B1 LANCL1 SEC13 PDIA5 MAP7D2 MATR3 GPI RPTN USP7
ABHD10 PSMD3 EML4 PTBP3 ASPH BCKDHA AHSA1 HNRNPA3 RAB15 MRE11 DHX57 SNRPF H2AC19 H3C15 OPA1 NOP53 USP39 TNIK CPSF6 RAD52 RALY LARP4B NSMAF MRM1 MSX1
EIF4A2 PSMA4 PPP1R10 GMPS GRB7 CHTOP ACTN1 TBC1D2B MAPRE1 PSMD13 RPS26 ISG20L2 MAP4 PLRG1 PEG10 GNAI2 H2AC14 ALYREF SNRPD2 RBM17 CLTC RER1 SRSF1 HYOU1 LLGL1
LSM4 PRPF31 KEAP1 KRT77 SMARCC1 EIF4A1 DDX17 RBBP7 ZC3H14 MRPS18B NOL7 PSMB1 UNC80 CAPRIN1 TENM3 PSMD4 CHMP2A RPA1 DHX16 ZCCHC8 NSUN4 CDK2AP1 H2AJ DCUN1D1 ERLIN1
SPTAN1 AHCY CUL2 PSMA3 RPN2 SRRM2 DYNC1LI1 RPS20 CPSF7 EIF4G1 TUBGCP3 NOA1 PTGES2 TMEM109 KRT82 MARCKSL1 WDR36 SNRPA KRT3 POLR1A YKT6 FEN1 SCAF4 RPL10 DDX27
SRM GSTO1 CLIC1 ANXA5 SERPINB13 VHL HSP90B1 BAG4 PATZ1 RPL29 PEG3 TRIM28 FUBP3 PHB1 PFKP TDRD5 RFC5 PSMG2 CKAP5 ATP5MF RPL26 GUF1 FAR1 HARS1 RPS27A
PCM1 DYNLL2 TBC1D15 KRT78 PPIA HIBCH NDUFS1 GAR1 HDAC1 SART3 FXR1 POLG DBN1 RNF2 LARP4 PRMT5 TPM4 RBM22 UBA52 RARS1 WDR62 TTBK2 MSN SF3A3 ALDH9A1
SRPRB BACH1 IFI16 HMGB1 EWSR1 MRPL12 LAMA5 TXN TOP3A DBR1 GRPEL1 FLII ITGA4 DSC2 HSPA4 STK3 STBD1 EIF3E AKR1C1 POLR3H PSMA5 SAR1B CSTA MORF4L2 SF3A2
CDC5L CAVIN3 AP2B1 DNAAF4 ESF1 GM2A MED8 BCAS2 ABCE1 KRT85 MRPL40 EED TFCP2 COBLL1 RPL7A SUB1 RPL12 ANXA2 PSMC6 RANBP1 SET H2BC7 ARFGEF2 TP53 RPL36
NPM1 PDAP1 EPB41L5 H2BC12 COPS5 DMPK PPID AAK1 MSH3 PSMA6 HSP90AA2P IMPDH2 EEF1E1 KRT6C RPL15 GALE HNRNPD CHD4 HDAC6 NME1 CKB SRSF2 NEDD8 RCC2 FUBP1
HMMR BYSL GATAD2A YBX1 TMED2 AZI2 BUD31 DDX5 ARF6 AARD SLC27A2 TRMT61B ECH1 CRKL CSTB GTF2I GTF3C5 EIF3M TOPBP1 RPL35A CLPB SMARCA4 PYGB PBXIP1 NDUFA5
SUPT4H1 DKC1 ACTB POTEE MAP3K14 TANK PTGES3 MARS1 IKBKG DECR2 LIN7C H2BC3 CSNK2A1 MACF1 PCCB CEP250 MAPK8 CNDP2 RAP2B DUT IPO7 ENO2 MRPS7 MCM4 USP15
XRCC1 MYL6 DDX28 ATP5F1A APOE TSR1 GUCY2F EIF3H KRT4 SNU13 SNRNP35 POLR3C APOBEC3B API5 HNRNPLL DDX3Y SREK1 STAT5B TMC1 ACTR1A SFN TXNDC5 TTN ARF1 POLR2A
HNRNPA0 XPO1 CDC42 ASCC3 PLEC CIRBP FAU HSPD1 PRKCI TMEM214 HNRNPU MRPS2 RPL37 ELF1 DHX37 PFN2 HEBP2 SLC25A4 TUBB3 KRT2 PIK3CA H2AC13 IGF2BP1 STAU1 SOD2
ZFP91 MME IDH1 MOV10 HMGB2 RPLP1 PCCA CUL3 NUP88 RSL1D1 RAP2C ACO2 LSM3 ZYX MSI2 GTPBP4 LSM14B EXOSC5 MRPS27 RPL13AP3 H1-4 ARRB1 KBTBD6 PSME3 ITGA5
NCBP1 GSTK1 NUDT21 RCN2 MRPS31 TRA2A TARS2 SEC24C ATP1A2 RPL3 CYCS PAN2 ATP5PO RBFOX2 NNT DPY30 TPM1 DR1 MED30 SFPQ CPNE1 TOX4 RANBP6 POLR3D MPP2
TMED10 HOXC8 PSMG1 VAT1 LETM2 HSD17B10 MTHFD1L PNKP TYMS MYH10 LSM12 TEX10 EIF3F IQGAP1 HNF1A LIMA1 TRIM45 CKAP4 PDF SERPINB3 PSMD9 TRIP11 DDX1 KRT7 CAMK1D
PLS3 EIF3C BROX PDCD10 MAP1S ISY1 MNDA SEC61B DAZAP1 PHB2 TRIM29 YWHAG SMC2 YARS1 YWHAQ TUBA4A LRRC15 ZNF787 PGAM5 PCBP1 MRPS26 RFC1 TK1 CPSF3 POLR1G
FAM234A SEC24A DYNC2H1 PABPC1 BOLA2 PAIP2 RPL27A IKBKE SAFB2 THUMPD1 MED14 PSPC1 PLCD3 FECH EPDR1 PDHA1 CTSD RBBP6 KAT7 FLOT1 BAG2 ZCCHC3 FLNB CDK5RAP3 UBB
H2AC25 CAMKK2 LARP1B SNRPB PA2G4 RPS13 FGFBP1 SNRPB2 METTL1 YTHDC2 MYL12B DSP MYL12A KRT17 PDCD6 SATB1 TKT ITGB4 PPP1CA FKBP10 FOXK1 PRRC2A C1QBP MTREX TUBA1C
SMCHD1 SEC24B GART MDN1 NXF1 HNRNPH3 UTRN ATG7 U2AF2 SARS1 SEC23B PRH2 TRAP1 DIAPH1 LUC7L2 BUB3 SPR HSPB1 POP1 VDAC3 NBPF8 SRSF6 TUBB2A PRKAR2A DCXR
TPR CALM1 GSK3B NAPA NHP2 TTLL12 MARK3 SERPINB12 HSPA1B SOX15 KRT76 STK33 PIK3R3 NQO2 KRT6A COPE FLYWCH1 RPS6KA4 DIS3L2 RPL17 MELK CSTF2 PPIL4 CTCF GOLGA2
ACACA KCNAB1 BLVRB PPIH EIF5A2 CAMK2D NOC2L RAB11B AIMP1 PDCD5 NUCLEOLIN ZNF510 CNN3 SNAP29 F7 DST RPL23A PRKAG1 PRKACA ARF5 PCBP3 IGF2BP3 CELF1 MARK2 GTPBP1
PSMD1 PCNA DHX36 EPB41L2 S100A4 HSPA4L RPL11 SUMO2 LRRC59 NFAT5 TRAF6 SURF4 ARL2 SUPT16H FERMT2 UTP18 AP2A2 MAP4K4 YARS2 POLG2 RNMT GP1BB ACAT1 ACADM EIF2B1
ASCC2 TUBB6 NCOA7 NELFE EIF2S2 MAZ ATP5MG POLR2I FLNA RPP30 ASNS ASH2L BAG6 CTTN DDX6 UFL1 NCAPD3 USP10 H2AC12 RFC2 CPT1A IDI1 SMC4 TSLIG3C AGBL1
TFB2M AZU1 GTF3C3 MRPL41 ALKBH2 XRN2 H2AC1 RPN1 H1-2 PRPF6 LIN7A YWHAZ HSPA5 CLTB ACOX1 ACTC1 STRBP SEPTIN7 ITSN2 ESYT1 EFTUD2 BZW1 SCAF11 DNAJC9 PRPF19
CFL1 H2BC26 TAF15 PRKRA SF3B5 H2AC4 H2BC14 ENO1 SERPINH1 RABAC1 EXOSC6 NCOR1 CDKN2AIP NPEPPS IGF2BP2 NAT10 EIF2S1 POLR2B HEXIM1 SACK1H TIMM13 DNAJB12 FARP1 RPL28 RPS9
ZNF346 EPS15L1 LSM2 SLC25A6 GCN1 HBZ PRDX3 NARS1 RPS17 LAMB2 SNRPD1 RBM4 FBL LSM14A PRRC2C KRT13 YTHDF3 NAA38 APEX1 COXFA4 RPL13A MRPS23 NOP16 RPS6KA3 HPRT1
NAPG CCAR1 ATP5F1C RO60 MPG CAD EPN1 S100A16 PKN2 DDOST PRPH RPS5 PRPF38B NBR1 ASB10 GALK1 PRKCD RPL8 NUP50 CCT2 MPP1 TRIM25 FCF1 COLGALT1 CAVIN1
TAGLN2 CCT7 PHF5A MED1 GFAP PRDX4 MGME1 FASTKD2 LCP1 LYPLA1 RPL36A SLC3A2 IRGQ ZNF768 ABAT LENG1 RPL24 UQCRB MRPL44 NFKB1 CORO1B BANF1 CFAP410 RCC1 EPRS1
HAP1 FN1 ASAH1 SACK1D RAP1B KRT6B CLIC5 BET1 CCT4 SLC1A3 BCL2L2-PABPN1 RBM28 PSMD6 DTD1 POLR1C HEXIM2 SPCS3 SRSF7 RPS3 MYBBP1A MCCC1 PSMB3 CCT6A SGPL1 HS2ST1
RPS8 SF3A1 ALDOC CSNK2B HEY1 TGM3 EXOSC4 LUC7L RAC1 TLN1 TCP1 CNN2 UPF1 MRTO4 AGO2 MRPS15 AKAP8 RPL22 HEXA IGF2R SLC25A5 TOP2A SDF4 LAMTOR1 PKLR
MAP3K11 ATG16L1 PDXK PTPN11 NOLC1 PCBP2 UBAC2 MYH9 DDX20 CYP4Z2P MPO KLF16 BPIFC SNRNP70 ACOT13 LCK IGHG2 EIF2B4 PSMC1 CMAS DHX30 RPS7 MAPK1 RPS28 ZMAT5
GABARAPL1 DNMT3B NPLOC4 RAB3GAP2 GMPPA FAHD1 TMPO TUBG1 EEF2 NHERF1 CDSN RAB11FIP5 RTRAF RANBP2 DARS1 RBM42 POLR3E NAP1L1 RPRD1A FBXO6 SEPTIN2 MRPS18C RAMAC YIPF1 H2AC20
HOXA9 TNRC6C LGALS1 NDUFA9 ITGB1 CAPZA1 RFC4 HTATSF1 SNRNP40 WDR77 ZNF326 BUD23 OXSR1 PPP2R2D ILF2 PRKCSH PYCR3 BCL7C CSNK1A1 RRP12 POP5 TRIM21 RAB5C SERPINE1 GLA
RNH1 NEFM COA6 NFATC2IP HOXB9 DDX42 FERMT3 ACTG2 KHSRP VASP

Gene list: RPS10
ribosomal protein S10. Ribosomes, the organelles that catalyze protein synthesis, consist of a small 40S subunit and a large 60S subunit. Together these subunits are composed of 4 RNA species and approximately 80 structurally distinct proteins. This gene encodes a ribosomal protein that is a component of the 40S subunit. The protein belongs to the S10E family of ribosomal proteins. It is located in the cytoplasm. Variable expression of this gene in colorectal cancers compared to adjacent normal tissues has been observed, although no correlation between the level of expression and the severity of the disease has been found. As is typical for genes encoding ribosomal proteins, there are multiple processed pseudogenes of this gene dispersed through the genome. Alternate splicing results in multiple transcript variants that encode the same protein. Naturally occurring read-through transcription occurs between this locus and the neighboring locus NUDT3 (nudix (nucleoside diphosphate linked moiety X)-type motif 3).[provided by RefSeq, Feb 2011] (NCBI Entrez Gene Database, 6204)
Link: http://www.ncbi.nlm.nih.gov/gene/6204
